Organism: Caenorhabditis elegans
Source: WormEnrichr library Coexpression Predicted GO Molecular Function 2018
Set type: genes predicted for the term from their co-expression with genes already linked to it

Genes (152):
clip-1, inx-1, catp-1, syd-1, myo-3, acr-8, nsy-4, mca-2, gar-3, asd-2, unc-43, bar-1, inx-5, unc-73, vab-10, twk-18, tag-343, vhp-1, unc-13, kin-29, peb-1, par-1, stn-1, set-30, unc-36,
ttx-1, unc-96, mrp-1, dnbp-1, unc-115, kin-2, kin-20, rgl-1, egl-44, rga-2, twk-8, egl-30, pac-1, nhx-5, rrc-1, saeg-1, let-756, rhgf-2, unc-89, pkc-1, kin-36, F35H10.10, camt-1, mlk-1, atgp-1,
unc-49, unc-51, lin-1, lin-18, ptb-1, cest-16, daf-19, klc-2, ccb-1, twk-11, rpm-1, ttyh-1, atf-2, gsa-1, osg-1, ipp-5, ark-1, zyx-1, sma-9, B0198.3, cnb-1, syg-2, tpa-1, nhl-1, slo-1,
F11E6.8, lin-14, snf-1, zfp-1, sup-12, exc-7, nhr-3, pitp-1, dlk-1, lin-17, elp-1, tnt-3, inx-10, ldb-1, alg-1, inx-12, dyn-1, fut-8, sem-4, cpna-1, unc-82, blmp-1, hbl-1, che-3, egl-15,
tmc-2, nhx-4, twk-31, mig-10, unc-53, inx-13, nep-2, dlg-1, jmjd-3.1, pmk-3, F54D1.6, vha-13, madd-2, zfh-2, tps-1, syd-9, nhr-43, fos-1, rfip-1, tub-2, tax-6, soc-2, eps-8, mup-2, cpna-5,
unc-15, klp-3, aex-3, sad-1, eat-17, gid-2, ketn-1, tsp-14, egl-19, plc-1, unc-16, hif-1, unc-14, efn-2, csnk-1, ccch-1, hda-4, pat-4, F43B10.1, ptp-3, pef-1, F47G4.4, ZC190.4, dep-1, unc-68,
grdn-1, cdk-14

Set: actin filament binding (GO:0051015)
